Gene set: t-cell lymphoma cell
Species: Homo sapiens
Database: Harmonizome dataset TISSUES Text-mining Tissue Protein Expression Evidence Scores
Description: A disease in which certain cells of the lymph system (called T-lymphocytes) become cancerous. (BRENDA Tissue and Enzyme Source Ontology, BTO_0001825)
Set type: tissue
Association: protein-tissue associations from automated text-mining of biomedical literature
Measurement: association by text-mining

Genes (210):
HBZ, IL2RA, IL2, CD4, JUND, BCL3, BIRC5, ATL2, PTHLH, IL9R, NDUFB1, XIAP, BIRC3, CCND2, NFKBIA, CCL3L1, OAT, HIGD1A, CCDC88C, CD7, TP53, JUNB, CDC23, BCL2L1, BIRC2,
HDAC8, FOXP3, ANAPC5, CDK6, RAB5B, TNFRSF8, UHRF1, IL21R, IL9, CDK4, TARS1, CNTN2, MVP, PTPN13, B4GALNT1, TRIO, CLCF1, MSH3, CD52, ST8SIA6, IL5, CDKL5, HSPA1B, ALK, STAT3,
SELL, TIGAR, IL4R, ST8SIA1, STRBP, IL1A, FAF1, TRAC, GZMM, NSG2, CCL22, CASP3, IL2RB, CSF3R, TINF2, CCND1, CFB, B2M, CDKN2A, POT1, NFKBIE, IL15, TXN, CD3D, GNPDA1,
PDLIM7, NDEL1, CADM1, STK25, FAS, CCL3, RGS1, CD38, IL1B, LORICRIN, ATN1, JAK3, TFRC, IL4, HRAS, ITGA4, GBP1, CDC37, TNFSF11, NOG, ICAM1, HSP90AA1, IFNA1, ARHGDIB, CHFR,
PIAS3, CCNE2, HSPA1A, PPM1D, CTLA4, WNT5A, CDC25C, LEF1, SELE, RARG, CD44, PMS1, MIR31, PTPRC, CCNB1, PRAME, MTAP, TNFRSF6B, ICOSLG, MDM2, CD5, CNTLN, BAX, ACOT1, CACNA1H,
MAP4K5, PGM3, TERT, CCL17, CCL27, NFKBIB, SOX4, PRDM1, CAMKK2, CDC20, MIR223, AKT1, ABCC2, CREB1, BBC3, ETS1, FUT7, MAFB, CAT, CXCL14, SOD2, DLAT, PAX5, NKAIN2, FOXN2,
PAX2, ZHX2, MIR130B, TIAM1, IL17RB, BATF, KCNG1, MAPK11, ACKR5, PTPN3, CDKN2C, TOP1, SRSF1, CD19, TNFSF8, FUT3, HTRA2, GGT1, EDNRB, IRF2, CA9, TCL1A, CD151, CD58, MIR145,
STAT6, CDKN2B, TCF7, ITK, TBK1, TCF7L2, LDB3, STAT2, CAV2, RGMA, GGT2P, TGFB2, CSF2, CAV1, FCER2, FUT4, LCK, CAV3, ALPG, ALPL, ALPP, H3-7, H3-3A, H3-3B, MMP11,
ATF3, F10, SLK, HLA-C, CASP8, EGR3, ITGB2, MSH6, HDAC9, GPT
